congenital hydrocephalus 3
Xenopus tropicalis, Alliance of Genome Resources disease annotations

A congenital hydrocephalus that has material basis in homozygous mutation in the WDR81 gene on chromosome 17p13.

Identifier: DOID:0070684
Synonyms: Congenital Hydrocephalus 3, with Brain Anomalies; HYC3; HYDROCEPHALUS, NONSYNDROMIC, AUTOSOMAL RECESSIVE 3
Parent terms: is a autosomal recessive disease; is a congenital hydrocephalus
Evidence codes: IEA electronic annotation

Associated genes (1):
- wdr81 (WD repeat domain 81): implicated via orthology, IEA based on WDR81 (Hsa)
